Organism: Candida albicans SC5314
Source: Gene Ontology annotations
Aspect: biological process
Evidence codes: IEA electronic annotation

Genes annotated directly (1):
- MKC1 (mitogen-activated serine/threonine-protein kinase): acts upstream of or within, IEA

Further genes annotated to more specific terms (2):
CDC28, CST20

GO term: negative regulation of mitotic cytokinesis
Any process that stops, prevents or reduces the frequency, rate or extent of mitotic cytokinesis.
Identifier: GO:1902413
Synonyms: down regulation of cytokinesis after mitosis; down regulation of mitotic cytokinesis; down-regulation of cytokinesis after mitosis; down-regulation of mitotic cytokinesis; downregulation of cytokinesis after mitosis; downregulation of mitotic cytokinesis
Parent terms: is a negative regulation of cytokinesis; is a regulation of mitotic cytokinesis
Regulates: negatively regulates mitotic cytokinesis
Child terms with annotated genes: negative regulation of mitotic cytokinetic process (2)
